# 5'-3' exonuclease activity (GO:0008409)

Organism: Homo sapiens
Source: miEAA, GO Annotations indirect mature

microRNAs (194):
hsa-let-7b-5p hsa-miR-1-3p hsa-miR-1200 hsa-miR-1208 hsa-miR-1229-3p hsa-miR-122b-3p hsa-miR-1249-5p hsa-miR-1253 hsa-miR-1276 hsa-miR-1277-5p hsa-miR-1292-5p hsa-miR-1296-3p hsa-miR-130b-5p hsa-miR-1321 hsa-miR-140-5p hsa-miR-149-3p hsa-miR-1827 hsa-miR-183-5p hsa-miR-185-5p hsa-miR-186-5p hsa-miR-190a-3p hsa-miR-192-5p hsa-miR-193b-3p hsa-miR-1976 hsa-miR-205-3p
hsa-miR-21-3p hsa-miR-210-3p hsa-miR-2110 hsa-miR-2114-3p hsa-miR-2116-3p hsa-miR-215-5p hsa-miR-23a-5p hsa-miR-23b-5p hsa-miR-24-3p hsa-miR-26b-3p hsa-miR-3074-5p hsa-miR-30a-5p hsa-miR-30e-5p hsa-miR-3123 hsa-miR-3124-3p hsa-miR-3125 hsa-miR-3150b-3p hsa-miR-3154 hsa-miR-3155a hsa-miR-3155b hsa-miR-3157-5p hsa-miR-3175 hsa-miR-3179 hsa-miR-3184-3p hsa-miR-320a-3p
hsa-miR-320b hsa-miR-324-3p hsa-miR-331-3p hsa-miR-33a-5p hsa-miR-34a-5p hsa-miR-3689d hsa-miR-373-3p hsa-miR-375-3p hsa-miR-378a-3p hsa-miR-378a-5p hsa-miR-3916 hsa-miR-3924 hsa-miR-3925-5p hsa-miR-3929 hsa-miR-410-3p hsa-miR-425-5p hsa-miR-4251 hsa-miR-4271 hsa-miR-4279 hsa-miR-4293 hsa-miR-4306 hsa-miR-4324 hsa-miR-4446-5p hsa-miR-4477a hsa-miR-4478
hsa-miR-4481 hsa-miR-4495 hsa-miR-4510 hsa-miR-4633-3p hsa-miR-4644 hsa-miR-4645-3p hsa-miR-4649-3p hsa-miR-4689 hsa-miR-4722-3p hsa-miR-4722-5p hsa-miR-4723-5p hsa-miR-4725-3p hsa-miR-4728-5p hsa-miR-4739 hsa-miR-4745-5p hsa-miR-4755-3p hsa-miR-4755-5p hsa-miR-4756-5p hsa-miR-4768-3p hsa-miR-4779 hsa-miR-4784 hsa-miR-4795-5p hsa-miR-484 hsa-miR-485-5p hsa-miR-491-5p
hsa-miR-497-3p hsa-miR-498-5p hsa-miR-5006-3p hsa-miR-5006-5p hsa-miR-5011-5p hsa-miR-5087 hsa-miR-5197-3p hsa-miR-544b hsa-miR-545-5p hsa-miR-548ac hsa-miR-548ae-3p hsa-miR-548ah-3p hsa-miR-548aj-3p hsa-miR-548am-3p hsa-miR-548aq-3p hsa-miR-548av-3p hsa-miR-548av-5p hsa-miR-548bb-3p hsa-miR-548d-3p hsa-miR-548g-3p hsa-miR-548h-3p hsa-miR-548j-3p hsa-miR-548k hsa-miR-548n hsa-miR-548x-3p
hsa-miR-548z hsa-miR-5698 hsa-miR-606 hsa-miR-6077 hsa-miR-610 hsa-miR-6124 hsa-miR-6127 hsa-miR-6129 hsa-miR-6130 hsa-miR-6133 hsa-miR-615-3p hsa-miR-628-5p hsa-miR-642a-3p hsa-miR-642a-5p hsa-miR-642b-3p hsa-miR-6500-5p hsa-miR-651-3p hsa-miR-6512-5p hsa-miR-654-3p hsa-miR-660-3p hsa-miR-665 hsa-miR-6719-3p hsa-miR-6727-3p hsa-miR-6731-5p hsa-miR-6747-3p
hsa-miR-6749-3p hsa-miR-6760-5p hsa-miR-6770-5p hsa-miR-6780b-5p hsa-miR-6785-5p hsa-miR-6791-3p hsa-miR-6795-5p hsa-miR-6796-3p hsa-miR-6797-5p hsa-miR-6800-3p hsa-miR-6804-5p hsa-miR-6807-5p hsa-miR-6808-5p hsa-miR-6823-3p hsa-miR-6825-5p hsa-miR-6829-3p hsa-miR-6851-5p hsa-miR-6858-5p hsa-miR-6859-5p hsa-miR-6869-5p hsa-miR-6870-5p hsa-miR-6873-5p hsa-miR-6874-5p hsa-miR-6883-5p hsa-miR-6884-5p
hsa-miR-6887-5p hsa-miR-6893-5p hsa-miR-7-5p hsa-miR-7106-5p hsa-miR-7111-5p hsa-miR-7152-5p hsa-miR-7159-3p hsa-miR-7160-5p hsa-miR-760 hsa-miR-765 hsa-miR-7854-3p hsa-miR-8054 hsa-miR-8055 hsa-miR-8085 hsa-miR-885-5p hsa-miR-9-5p hsa-miR-940 hsa-miR-99a-3p hsa-miR-99b-3p
